Organism: Rattus norvegicus
Source: Gene Ontology annotations
Aspect: biological process
Evidence codes: ISO sequence orthology; ISS sequence or structural similarity

Genes annotated directly (6):
- Anxa1 (annexin A1): involved in, ISO
- Axl (Axl receptor tyrosine kinase): acts upstream of or within, ISO
- Ccr2 (C-C motif chemokine receptor 2): acts upstream of or within, ISO
- Hmgb1 (high mobility group box 1): involved in, ISS; ISO
- Mertk (MER proto-oncogene, tyrosine kinase): acts upstream of or within, ISO
- Xkr8 (XK related 8): involved in, ISO

GO term: neutrophil clearance
The selective elimination of senescent neutrophils from the body by autoregulatory mechanisms.
Identifier: GO:0097350
Parent terms: is a apoptotic cell clearance; part of neutrophil homeostasis
